Organism: Homo sapiens
Source: miEAA, miRTarBase mature

microRNAs (21):
hsa-let-7c-5p, hsa-miR-125a-3p, hsa-miR-128-3p, hsa-miR-136-5p, hsa-miR-31-3p, hsa-miR-3184-3p, hsa-miR-34a-3p, hsa-miR-34a-5p, hsa-miR-34c-5p, hsa-miR-3529-3p, hsa-miR-375-3p, hsa-miR-3934-5p, hsa-miR-4436b-3p, hsa-miR-449a, hsa-miR-449b-5p, hsa-miR-4632-5p, hsa-miR-5196-3p, hsa-miR-6735-5p, hsa-miR-6879-5p, hsa-miR-764, hsa-miR-7843-5p

microRNA set: ZNF614
